# transport along microtubule (GO:0010970)

Organism: Drosophila melanogaster
Source: FlyEnrichr library GO Biological Process GeneRIF
Set type: genes linked to the term through PubMed papers that mention both

Genes (13):
- osk (oskar)
- halo (halo)
- Klp10A (Kinesin-like protein at 10A)
- Khc (Kinesin heavy chain)
- Arp1 (Actin-related protein 1)
- chb (chromosome bows)
- Doa (Darkener of apricot)
- didum (dilute class unconventional myosin)
- Patronin (patronin)
- shot (short stop)
- eEF1gamma (eukaryotic translation elongation factor 1 gamma)
- Rab11 (Rab11)
- DCTN2-p50 (Dynactin 2, p50 subunit)
